Organism: Homo sapiens
Source: Enrichr library Rummagene kinases
Set type: gene sets mined from supplementary tables of open-access papers
Resource: https://rummagene.com/

Genes (900):
A4GNT, AACS, AASS, ABCA1, ABCA2, ABCA3, ABCA4, ABCB4, ABCB7, ABCC9, ABCD4, ABCG1, ABHD12, ABHD14B, ABI2, ABL1, ABLIM1, ABLIM3, ABR, ACACB, ACADL, ACADM, ACADS, ACAN, ACAT1,
ACER3, ACHE, ACKR3, ACKR4, ACLY, ACMSD, ACOT1, ACOT2, ACOT8, ACOX2, ACOX3, ACSF3, ACSM1, ACSM2A, ACSM2B, ACSM4, ACSS2, ACTL6A, ACTL6B, ACTN1, ACTN2, ACTN3, ACTR1A, ACTR2, ACTR5,
ACVR2A, ADAM10, ADAM12, ADAM17, ADAM20, ADAM21, ADAM23, ADAM9, ADAMTS1, ADAMTS10, ADAMTS12, ADAMTS3, ADARB1, ADAT2, ADAT3, ADCY10, ADCY2, ADCY3, ADCY6, ADCY8, ADD3, ADGRE1, ADH1A, ADH1B, ADH1C,
ADH4, ADK, ADORA2A, ADORA2B, ADRA1A, ADRA1B, ADRA1D, ADRA2A, ADRA2C, ADSS1, AEBP2, AFMID, AGO1, AGO2, AGO3, AGO4, AGPAT3, AGRN, AGT, AHCTF1, AIMP1, AIMP2, AK5, AKAP1, AKAP13,
AKAP9, AKR1B10, AKR1B15, AKR1C1, AKR1C2, AKR1C3, AKR1C4, AKR7A2, AKR7A3, AKR7L, AKT1, AKT2, AKT3, ALAS1, ALAS2, ALB, ALDH7A1, ALDOA, ALDOC, ALG10, ALG10B, ALMS1, ALOX12, ALOX15, ALOX5,
ALOX5AP, AMD1, AMER1, AMN, AMOTL2, AMT, AMY1A, AMY1B, AMY1C, AMY2A, AMY2B, ANAPC1, ANAPC10, ANAPC11, ANGPT1, ANGPT2, ANGPT4, ANK2, ANK3, ANKRD28, ANO2, ANTXR2, AP1B1, AP1G1, AP1G2,
AP1M1, AP2A2, AP2B1, APBA1, APC, APEH, APH1A, APH1B, APIP, APOA1, APOA4, APOD, APOE, AQP11, ARFGAP1, ARFGEF2, ARHGAP39, ARHGEF12, ARHGEF6, ARID1A, ARID4B, ARIH1, ARL3, ARRB1, ARRB2,
ASCC1, ASCC2, ASL, ASPA, ASPN, ASPSCR1, ATF1, ATF2, ATF4, ATF7IP, ATG101, ATG12, ATM, ATP10D, ATP1B3, ATP2A2, ATP2A3, ATP5F1A, ATP5F1B, ATP5F1C, ATP6V0A1, ATP6V0A2, ATP6V0A4, ATP7A, ATR,
ATRIP, AURKB, AVP, AVPR1A, AVPR1B, AXIN1, B3GALT6, B3GAT1, B3GNT3, B4GALT1, B4GALT3, BAMBI, BANF1, BARD1, BBS1, BCAN, BCAR1, BCAS2, BCHE, BCL2, BCL9, BDH1, BDP1, BET1, BGN,
BIRC2, BLM, BLNK, BMI1, BMP2, BMP4, BOC, BRAF, BRAP, BRCA1, BRF1, BRF2, BRMS1, BSG, BTD, BTRC, C1QC, C3, C4A, C4B, C4B_2, C7, CA13, CA2, CACNA1B,
CACNA1C, CADM2, CALCA, CALD1, CALM1, CALR, CAMK2A, CAMK2B, CAMKK1, CANX, CAP1, CAPZA1, CARD11, CARD9, CARM1, CASK, CASP6, CASP7, CASP8, CASP9, CATSPER3, CAV1, CCAR1, CCL15, CCL22,
CCL23, CCNA2, CCNB1, CCNB2, CCND3, CCNE1, CCNE2, CCNH, CCNT1, CCNT2, CCR6, CCT2, CCT3, CCT4, CD14, CD177, CD207, CD28, CD36, CD3D, CD3E, CD3G, CD4, CD40, CD44,
CD86, CDA, CDC25A, CDC25B, CDC40, CDC42, CDC6, CDC7, CDH1, CDK1, CDK2, CDK7, CDK9, CDKN1A, CEACAM21, CEMIP, CENPA, CETN2, CFD, CFLAR, CGA, CHD9, CHEK1, CHKB, CHMP3,
CHPF, CHRM3, CHRNA3, CHRNB2, CHST14, CHUK, CIAO1, CKMT1A, CKMT1B, CLDN11, CLEC4D, CLP1, CLTB, CNEP1R1, CNGA2, CNGB1, CNIH1, CNOT11, CNTN6, CNTNAP1, COL10A1, COMMD3-BMI1, COMT, COQ5, COX16,
CPLX1, CPSF1, CPSF2, CPSF6, CPT1A, CRCP, CREB1, CREBBP, CRK, CRMP1, CRYBA4, CSF2RB, CSH1, CSH2, CSHL1, CSNK2A2, CSNK2B, CSPG4, CTBP1, CTDP1, CTH, CTNNB1, CTRB1, CTRB2, CTSA,
CTSK, CTSS, CTTN, CUBN, CUL1, CUL4B, CXCR4, CYBB, CYCS, CYLD, CYP11B1, CYP11B2, CYP17A1, CYP1B1, CYP21A1P, CYP21A2, CYP26B1, CYP27B1, CYP2A13, CYP2A6, CYP2A7, CYP2B6, CYP2U1, CYP4B1, CYP8B1,
DAGLA, DAP3, DARS2, DCP1A, DCP2, DCXR, DDB1, DDC, DDOST, DDX20, DECR1, DEDD2, DEFA5, DEFB1, DERL2, DES, DFFB, DGAT2, DHCR24, DHFR, DHFR2, DHH, DHODH, DHX36, DIO2,
DIO3, DIS3, DISP2, DKC1, DKK4, DLD, DLG1, DLG3, DLG4, DLL1, DNA2, DNMT3A, DNMT3B, DOLPP1, DPH2, DPM3, DPP4, DPYS, DRD3, DSCAML1, DST, DUSP10, DUSP3, DUSP6, DVL1,
DVL1P1, DYNC2LI1, E2F1, E2F2, EDA, EDEM2, EEF1A2, EFNA3, EFNB2, EGF, EGLN2, EGR1, EIF2AK2, EIF2B2, EIF2B3, EIF2S2, EIF3B, EIF4B, EIF4E, EIF4G1, EIF5A, EIF5AL1, ELMO1, ELOVL1, ELOVL3,
EMD, ENOPH1, EOMES, EP300, ERCC2, ERO1A, ESCO2, ESD, ESR2, EXOSC1, EXT2, F10, F11R, F13A1, F2, F7, FABP1, FADD, FAH, FAR2, FASN, FAU, FBLIM1, FCER2, FCGR1A,
FCGR1BP, FDX1, FDX2, FDXR, FEN1, FFAR3, FGB, FGF1, FGF16, FGF17, FGF18, FGF2, FIG4, FKBP1A, FKBP1C, FKBP6, FLAD1, FLT4, FMO3, FOXD3, FPGS, FSHB, FSHR, FUT8, FYN,
FZD2, FZD6, G6PC1, GAA, GAB1, GABBR1, GABBR2, GABRA2, GABRR3, GALT, GATA4, GCG, GCKR, GCLM, GCSH, GH1, GH2, GINS2, GJA3, GJB2, GJD2, GLB1, GLB1L, GLI1, GLI2,
GLYAT, GMNN, GNA14, GNA15, GNAI3, GNAT1, GNB1, GNB2, GNB3, GNGT1, GNPNAT1, GP1BA, GP1BB, GPC1, GPC2, GPR17, GPR42, GPX1, GRB2, GRB7, GRIA3, GRSF1, GSTO1, GTF2F1, GTF2F2,
GUK1, GUSB, GYG1, GYS1, GZMB, GZMH, H2AB1, H2AB2, H2AB3, H2AX, H2AZ1, HADH, HADHB, HAL, HAS1, HBEGF, HCAR2, HCAR3, HCN3, HCRTR2, HDAC3, HEPH, HIF1AN, HMGA1, HMOX1,
HRAS, HRH3, HSD17B1, HSD17B12, HSP90AA1, HSP90AA4P, HSP90AB1, HSP90AB3P, HSPA1A, HTR1D, IFNA1, IFNA10, IFNA13, IFNA14, IFNA16, IFNA17, IFNA2, IFNA21, IFNA4, IFNA5, IFNA6, IFNA7, IFNA8, IFNGR2, IGF1,
IKBKG, IL1A, IL6R, IL6ST, IL7, IMPA2, INHBA, INPP1, INPP4B, INPP5D, INS, INSR, IPMK, IPPK, IRAK2, IRAK4, IRF3, ITGA1, ITGAV, ITGB1, ITGB3BP, ITPR1, ITPR3, IZUMO2, JMJD7-PLA2G4B,
JUN, KAT2B, KCNA2, KCNJ11, KCNJ16, KCNJ2, KCNK13, KCNK4, KCNK7, KCNMB1, KCNMB2, KERA, KHK, KIF15, KIF5B, KL, KLB, KPNA1, KPNA2, KPNB1, L2HGDH, LAMA3, LAMTOR1, LCLAT1, LCN12,
LEF1, LEMD2, LIG1, LIG4, LIMS1, LINGO1, LIPC, LMNB1, LOXL1, LPAR3, LPAR6, LPCAT3, LPCAT4, LRP8, MAD2L2, MALT1, MAN1C1, MAOA, MAP1LC3A, MAP2K2, MAP3K7, MAPDA, MAPK11, MAPK14, MAPK8,
MAPKAPK2, MAU2, MBOAT1, MCCC1, MCOLN3, MLH1, MMUT, MNDA, MOCS1, MPG, MPI, MRE11, MTMR2, MUC13, MUTYH, MYD88, MYH10, NADSYN1, NAPRT, NCBP1, NCF1, NCF1B, NCF1C, NCK2, NCOR2,
NCSTN, NEDD1, NEDD4, NEDD4L, NEIL2, NEUROG3, NFIB, NFKB1, NGF, NGFR, NKX6-1, NLRP1, NLRP4, NOS3, NOTCH1, NOTCH3, NPC1L1, NPHP3, NPM1, NRAS, NRP1, NTN1, NUDT15, NUP133, NUP214,
OAZ1, OGG1, OPN1LW, OPN1MW, OPN1MW2, OPN1MW3, OPN1SW, ORC3, OS9, OXCT1, PABPN1, PANK2, PAOX, PAPSS1, PARVA, PBRM1, PCNA, PCSK5, PDE1B, PDE4A, PDE6D, PDHA1, PDS5A, PGLS, PIGB,
PIGK, PITPNA, PLA2G12A, PLA2G4B, PLA2G4C, PLAT, PLCG2, PLD1, PLXNB1, PNMT, PNPO, POLA2, POLB, POLE, POLH, POLI, POLK, POLR1D, POLR1G, PPFIA1, PPIA, PPP2CA, PRKAB2, PRKACA, PRKCG,
PRPS2, PSIP1, PSMA1, PSMA2, PSPH, PTGER1, PVR, PYCARD, PYHIN1, REV1, RHCG, RHOB, RHOQ, RIGI, RLN1, RLN2, RNF103-CHMP3, ROBO3, RPS27A, RPS6KA1, RUVBL1, SACM1L, SENP2, SENP5, SHMT1,
SLC11A1, SLC12A2, SLC12A3, SLC13A2, SLC13A3, SLC15A3, SLC16A7, SLC17A6, SLC1A3, SLC1A5, SLC22A1, SLC22A15, SLC22A6, SLC24A3, SLC25A17, SLC26A1, SLC26A3, SLC28A3, SLC2A1, SLC2A10, SLC2A7, SLC30A3, SLC34A1, SLC34A3, SLC35A3,
SLC39A14, SLC4A2, SLC5A11, SLC5A2, SLC6A12, SLC6A3, SLC9A3, SLCO1A2, SMAD3, SMAD4, SMOX, SMPD2, SORCS3, SQOR, STAB1, STAT3, STING1, STX1A, STX1B, SUMO2, SV2A, SV2B, SV2C, SYT2, TACR1,
TBCB, TCF7L2, TET2, TFAM, TFB2M, TFDP1, TFDP3, TGFB1, TGFBR1, THEM4, THTPA, TJP1, TK1, TKFC, TLR5, TMED5, TRAF3, TRMT5, TSC2, TSG101, TTF1, UCP1, UGDH, UGP2, VAMP2

Gene list: PMC4771175-pcbi.1004765.s016.xlsx-A Reactome Gene lists-EIF2AK2 EIF2AK2
Study: PMC4771175
